LINC00867
Homo sapiens, Enrichr library lncHUB lncRNA Co-Expression

Set type: genes whose expression correlates most with the named gene across public RNA-seq samples
Resource: https://amp.pharm.mssm.edu/lnchub/

Genes (100):
DKK1, DYDC1, MBD3L3, JPT2, CC2D1A, MALSU1, FOXJ1, TAF11L14, FAHD2B, ABHD12B, TMEM9, FRMPD1, EBAG9, PITRM1, MISP3, PRR9, SLC1A5, EIPR1, RASL11B, PLA2G4D, ADAMTS19, DYNLT1, PGR, EMX2, PROK2,
C6orf15, NOX3, MT4, KREMEN1, CXorf51A, STX18, CAPS, ERVMER34-1, FZD8, H3-3A, ASCL5, DPCD, CTSV, GORASP1, APCDD1, C1orf198, GGH, FGF3, NKD1, ASPSCR1, TMEM132A, TACR1, CFAP298, VSIG8, IGFBPL1,
MYH7B, PREB, EYA2, ARMC3, BSX, TIMCC, GPR83, HOXB5, MSX2, LEUTX, ALDH18A1, MBD3L5, ENTREP2, TTC21A, SP5, H4C7, IQCH, BAMBI, NOTUM, BMP4, WNT16, FGF20, AMBN, KRT39, CITED4,
IL23A, CCDC172, SSU72L6, SOX17, SP6, PIK3R1, FAM204A, MPPED2, VAX1, PKHD1L1, ERH, LYZL2, DLX5, FGF19, DEFA5, ADGRL2, ODC1, SMC2, KRT28, TAF11L12, ENO4, CUEDC1, CAPSL, FGF4, FGF8
